arrhythmogenic right ventricular cardiomyopathy
Rattus norvegicus, Rat Genome Database disease ontology annotations

An intrinsic cardiomyopathy that is characterized by hypokinetic areas involving the free wall of the right ventricle, with fibrofatty replacement of the right ventricular myocardium, with associated arrhythmias originating in the right ventricle and limited or no involvement of the left ventricle.

Identifier: DOID:0050431
Synonyms: Arrhythmogenic Right Ventricular Cardiomyopathy Dysplasia; Arrhythmogenic Right Ventricular Dysplasia; ARVC; ARVD; ARVD-C; CARDIOMYOPATHY, ARVC
Parent terms: is a intrinsic cardiomyopathy; is a congenital heart disease
Child terms with annotated genes: catecholaminergic polymorphic ventricular tachycardia 1 (10); myofibrillar myopathy 1 (5); Naxos disease (3); arrhythmogenic right ventricular dysplasia 14 (2); arrhythmogenic right ventricular dysplasia 1 (6); arrhythmogenic right ventricular dysplasia 5 (2); arrhythmogenic right ventricular dysplasia 8 (2); arrhythmogenic right ventricular dysplasia 9 (9); arrhythmogenic right ventricular dysplasia 10 (3); arrhythmogenic right ventricular dysplasia 11 (1); arrhythmogenic right ventricular dysplasia 12 (1); arrhythmogenic right ventricular dysplasia 13 (1)
Evidence codes: ISO sequence orthology; ISS sequence or structural similarity

Genes annotated directly (40):
- Actn2 (actinin alpha 2): ISO PMID:11078270
- Alpk3 (alpha-kinase 3): ISO from ClinVar PMID:21441111
- Bag3 (BAG cochaperone 3): ISO from ClinVar PMID:21898660
- Cdh2 (cadherin 2): ISO from ClinVar PMID:25741868; ISO PMID:28280076; ISO PMID:28326674
- Cradd (CARD and death domain containing adaptor protein): ISO from ClinVar PMID:25741868
- Des (desmin): ISO from ClinVar PMID:24033266; ISO PMID:27412010; ISO PMID:29212896
- Dmd (dystrophin): ISO from ClinVar PMID:25741868
- Dsc2 (desmocollin 2): ISO from ClinVar PMID:1245073; ISO from ClinVar PMID:16199547; ISO PMID:24086444; 2 more | susceptibility, ISO PMID:25497880
- Dsg2 (desmoglein 2): ISO from ClinVar PMID:12586364; ISO from ClinVar PMID:16025435; ISO from ClinVar PMID:16199547; 4 more | ameliorates, ISO PMID:32376797 | severity, ISO PMID:30239670 | susceptibility, ISO PMID:30454721
- Dsp (desmoplakin): ISO from ClinVar PMID:10594734; ISO PMID:12875771
- Flnc (filamin C): ISO from ClinVar PMID:25741868
- Gja1 (gap junction protein, alpha 1): ISO PMID:23178689; ISO PMID:26850880; ISO PMID:27412010
- Il6r (interleukin 6 receptor): ISO PMID:21859801
- Jup (junction plakoglobin): ISO PMID:23178689; ISO from ClinVar PMID:24033266
- Kcne1 (potassium voltage-gated channel subfamily E regulatory subunit 1): ISO from ClinVar PMID:10400998
- Lama4 (laminin subunit alpha 4): ISO from ClinVar PMID:25741868
- Lmna (lamin A/C): ISO from ClinVar PMID:17377071; ISO from ClinVar PMID:22224630; ISO from ClinVar PMID:25741868; 1 more
- Mir130a (microRNA 130a): ISO PMID:27834139
- Mir320a (microRNA 320a): ISO PMID:28684747
- Mybpc3 (myosin binding protein C3): ISO from ClinVar PMID:11499719
- Myh6 (myosin heavy chain 6): ISO from ClinVar PMID:16199547
- Myh7 (myosin heavy chain 7): ISO from ClinVar PMID:10024460; ISO from ClinVar PMID:21310275
- Myl2 (myosin light chain 2): ISO from ClinVar PMID:23861362
- Myom1 (myomesin 1): ISO from ClinVar PMID:28492532
- Pdlim3 (PDZ and LIM domain 3): ISS from MouseDO
- Pkp2 (plakophilin 2): ISO from ClinVar PMID:11790773; ISO from ClinVar PMID:15489853; ISO PMID:15489853; 4 more
- Ppp1r13l (protein phosphatase 1, regulatory subunit 13 like): ISS from MouseDO
- Prdm16 (PR/SET domain 16): ISO from ClinVar PMID:25741868
- Ptpn11 (protein tyrosine phosphatase, non-receptor type 11): ISO from ClinVar PMID:25741868
- Rbm20 (RNA binding motif protein 20): ISO from ClinVar PMID:25741868
- Ryr2 (ryanodine receptor 2): ISO from ClinVar PMID:11159936; ISO from ClinVar PMID:24981977 | susceptibility, ISO PMID:11159936
- Scn5a (sodium voltage-gated channel alpha subunit 5): ISO from ClinVar PMID:10973849; ISO PMID:23178689
- Sdha (succinate dehydrogenase complex flavoprotein subunit A): ISO from ClinVar PMID:25394176
- Shoc2 (SHOC2 leucine-rich repeat scaffold protein): ISO from ClinVar PMID:25741868
- Sos1 (SOS Ras/Rac guanine nucleotide exchange factor 1): ISO from ClinVar PMID:17143282
- Tgfb3 (transforming growth factor, beta 3): ISO from ClinVar PMID:25741868
- Tmem43 (transmembrane protein 43): ISO from ClinVar PMID:18313022; ISO from ClinVar PMID:25741868
- Tmpo (thymopoietin): ISO from ClinVar PMID:23861362
- Trpm4 (transient receptor potential cation channel, subfamily M, member 4): ISO from ClinVar PMID:25741868
- Ttn (titin): ISO from ClinVar PMID:17576681; ISO from ClinVar PMID:23396983

Further genes annotated to more specific terms (18):
Ank2, Calm1, Casq2, Chchd10, Ctnna3, Dync2h1, Ldb3, Obscn, Plec, Ppp1r3a, Prkar1a, Rpsa, Rsrp1, Sftpc, Snrnp48, Tpm1, Trdn, Tubb3
